mesenchymal cell migration
Homo sapiens, Harmonizome dataset GO Biological Process Annotations 2023

Link: http://amigo.geneontology.org/amigo/term/GO_0090497
Set type: biological process
Association: gene-biological process associations from curated gene annotations
Measurement: association by literature curation

Genes (33):
ANXA6, CORO1C, ERBB4, GDNF, HTR2B, NELL1, NRTN, PHACTR4, RADIL, SEMA3A, SEMA3B, SEMA3C, SEMA3D, SEMA3E, SEMA3F, SEMA3G, SEMA4A, SEMA4B, SEMA4C, SEMA4D, SEMA4F, SEMA4G, SEMA5A, SEMA5B, SEMA6A,
SEMA6B, SEMA6C, SEMA6D, SEMA7A, SHH, SOX10, SOX8, TBX1
